# PMC6547541-13059 2019 1713 MOESM2 ESM.xlsx-Betw DN-Unnamed 17

Organism: Homo sapiens
Source: Enrichr library Rummagene signatures
Set type: gene sets mined from supplementary tables of open-access papers
Resource: https://rummagene.com/

Labelled down (413):
ARRB2 ASCL2 ATF3 ATP2B4 ATP6AP2 ATP6V1B2 BAX BAZ1A BAZ2A BCAR1 BCKDK BCL3 BCL6 BMP5 BTG2 BUD23 C1QTNF1 C4A C4B C4B_2 C6 CA10 CAMK1 CAMK1D CAMK2B
CAMKK2 CAST CAVIN1 CBX4 CC2D1A CCNE1 CCNH CCT2 CDC34 CDC37 CDC6 CDH13 CDK9 CDX2 CHMP1A CHN1 CHPT1 CHST1 CLCN6 CNBP COL9A2 COX7A2L CRK CTDSP1 CTHRC1
CTNNA2 CTNNBIP1 CTNND1 CX3CL1 DACH2 DDX11 DDX11L8 DDX12P DDX25 DDX5 DHRS7B DIDO1 DNAJA2 DNAJC1 DNM2 DOT1L DPP6 DVL3 E2F1 E2F3 E2F7 EBPL EDC3 EIF4E1B EIF4E2
EIF4G1 EIF4H ELK3 ENC1 ERBB2 ERF ERG ERH ESR1 ESRP2 ESRRA ESYT1 ETHE1 ETS1 EXOSC5 F2RL1 FARSA FDX1 FEV FHL3 FKBP8 FLII FRMD8 FRMD8P1 FZD2
GATA2 GCSH GGNBP2 GHSR GLO1 GMCL1 GMCL2 GRB2 GREM2 GRIN2A GSPT1 GTF2H4 GTF2IRD1 H1-2 HAMP HAP1 HCFC1 HEPACAM2 HEXIM1 HEYL HGS HIF1A HIRA HMG20B HMGA1
HNRNPAB HNRNPC HNRNPCL1 HNRNPCL2 HNRNPCL4 HNRNPR HNRNPUL1 HSBP1 HSF1 HSPA8 IARS1 IFITM1 IFITM3 IGF2 IMP3 INPPL1 INSM1 IRAK1 IRF5 IRF7 ITGB6 JUN JUP KARS1 KCNA3
KCNH1 KCNS3 KHSRP KIAA1191 KLHDC8A LAMA2 LBH LDHA LEPR LMNA LMO4 LSM14A LUC7L2 MAF1 MAGED2 MAN1B1 MAN2B1 MAP3K5 MATR3 MCM3 MECP2 MECR MED1 MED12 MED15
MED31 MGP MICAL2 MKNK2 MMP11 MMP2 MNDA MNT MORF4L2 MPV17L2 MPZL1 MRTFA MSX2 MTA2 MUC1 MYBBP1A MYD88 MYO1C NAA60 NCOA4 NEK4 NEUROD1 NFE2L2 NFKB2 NFKBIB
NFKBIL1 NFYC NME1-NME2 NME2 NME2P1 NOSTRIN NOTCH3 NPNT NR1H2 NR1H4 NR5A2 NRM NSD3 NSG2 NUCLEOLIN NUP85 NUP88 OLFM1 OTUD7B OVOL1 PARP10 PAWR PBX1 PCSK1 PGD
PHYHD1 PIEZO1 PIGS PIH1D1 PIM1 PINK1 PIP4P2 PIR PIWIL2 PKHD1 PLA2G10 PLCB4 PNMA2 PNRC1 POLD1 POLD4 POLDIP3 POLR2A POLR2H POU6F2 PPM1G PPRC1 PRDM16 PRKAR1A PRKRA
PRLR PROSER1 PRRC2A PRRX1 PRSS1 PRSS2 PRSS3 PRSS3P2 PSMB10 PSMD2 PSMD3 PSMD7 PTPN22 PTPN9 PTRH2 PYHIN1 RAB11B RAB27A RAB2A RAB6A RAB6C RAB6D RALA RALY RASD1
RBM14 RBM14-RBM4 RBM15B RBM39 RBPMS2 REL RELA RHOG RNF144A RNF25 RNF40 RPS2 RPS23 RTF1 RUNX1 RUVBL2 S1PR3 SAFB SAFB2 SAP18 SAV1 SCRT1 SCRT2 SDF2 SDF4
SELENOT SEMA3E SEPHS2 SETD7 SFPQ SFRP5 SHROOM3 SIGMAR1 SIRT7 SIX2 SKIC2 SKP1 SLC12A7 SLC16A9 SLC22A16 SLC4A2 SLC9A1 SMAD1 SMAD6 SMARCA4 SMARCB1 SMARCC1 SMARCD1 SMG5 SMO
SNCA SNRNP70 SNRPN SNURF SNX6 SOD2 SPOP SPPL3 SRCAP SREBF2 SRPK1 SRSF8 SRSF9 SSB SSU72 SUPT4H1 SYNPO SYT13 SZT2 TADA3 TAF11 TAF6 TAGLN3 TANK TAPBP
TBL1X TBL1Y TCF3 TCIM TCIRG1 TFE3 TGIF1 TGIF2 THOC5 THUMPD3 TICAM1 TM9SF1 TMEM203 TMEM45B TNIP1 TP53INP2 TRADD TRAF7 TRIM25 TRIM26 TRIM31 TRIM32 TRIM38 TRIM9 TRPV4
TTLL3 TTYH3 TUBB4A TXNL1 UBA7 UBAP2 USP11 USP16 VPS72 WDR1 WDR5 WDR87 WWC1 XRCC6 YAP1 YDJC YLPM1 YTHDF2 YWHAQ ZBED6 ZBTB42 ZBTB45 ZBTB7A ZC3H12A ZMIZ2
ZNF205 ZNF207 ZNF219 ZNF444 ZNF469 ZNF524 ZNF592 ZNF593 ZNF598 ZNF667 ZNF704 ZNF710 ZP1

Study: PMC6547541
